autosomal dominant nonsyndromic deafness 28
Caenorhabditis elegans, Alliance of Genome Resources disease annotations

An autosomal dominant nonsyndromic deafness that is characterized by postlingual onset with flat or gently downsloping audioprofiles and has material basis in mutation in the GRHL2 gene on chromosome 8q22.

Identifier: DOID:0110557
Synonyms: autosomal dominant deafness 28; AUTOSOMAL DOMINANT NONSYNDROMIC HEARING LOSS 28; DFNA28
Parent terms: is a autosomal dominant nonsyndromic deafness
Evidence codes: IEA electronic annotation

Associated genes (1):
- grh-1 (GRHL1/CP2 C-terminal domain-containing protein;Grainyhead-like protein 1 homolog;Grh/CP2 DB domain-containing protein): implicated via orthology, IEA based on GRHL2 (Hsa)
